dl-Menthol
Homo sapiens, DSigDB

Evidence: text mining of abstracts

Genes named with it (7):
- SLC25A20 (solute carrier family 25 member 20): PMID 22164406, 21701252, 22267123, 24594507, 23192000, 20977770
- VTRNA1-1 (vault RNA 1-1): PMID 21991571, 23525210, 21258172, 24558480, 22129860, 21621010
- TRPM8 (transient receptor potential cation channel subfamily M member 8): PMID 19618444, 23001687, 24572095, 23138876, 23159643, 21542321
- TRPA1 (transient receptor potential cation channel subfamily A member 1): PMID 23138876, 21423693, 21719896, 24071625, 22114162, 21419293
- TYRP1 (tyrosinase related protein 1): PMID 23554496, 20636355, 19948654, 22025699, 21413020, 21991571
- PRDX2 (peroxiredoxin 2): PMID 22061619, 24756722, 22005680, 22460725, 21861907
- ATP8A2 (ATPase phospholipid transporting 8A2): PMID 24469798, 22005680, 22563493, 23365243, 20092626
